# PMC7889351-6664453.f1.docx-13-Array P Down 8

Organism: Homo sapiens
Source: Enrichr library Rummagene signatures
Set type: gene sets mined from supplementary tables of open-access papers
Resource: https://rummagene.com/

Labelled down (10):
- CHST1 (carbohydrate sulfotransferase 1)
- EDN1 (endothelin 1)
- HMMR (hyaluronan mediated motility receptor)
- HOMER2 (homer scaffold protein 2)
- ID1 (inhibitor of DNA binding 1)
- ID2 (inhibitor of DNA binding 2)
- ID3 (inhibitor of DNA binding 3)
- KLF10 (KLF transcription factor 10)
- LRP1 (LDL receptor related protein 1)
- LTBP2 (latent transforming growth factor beta binding protein 2)

Study: PMC7889351
